Transcription factor: Glis3 (GLIS family zinc finger 3)
Species: Mus musculus
Database: TransmiR v3, ChIP-seq

Level 1: binding at a predicted promoter (1):
- mmu-mir-101c
